# OAS1

Organism: Homo sapiens
Source: Harmonizome dataset Pathway Commons Protein-Protein Interactions
Set type: interacting protein
Association: protein-protein associations from low-throughput or high-throughput protein-protein interaction data
Measurement: association by data aggregation

2'-5'-oligoadenylate synthetase 1, 40/46kDa. This gene encodes a member of the 2-5A synthetase family, essential proteins involved in the innate immune response to viral infection. The encoded protein is induced by interferons and uses adenosine triphosphate in 2'-specific nucleotidyl transfer reactions to synthesize 2',5'-oligoadenylates (2-5As). These molecules activate latent RNase L, which results in viral RNA degradation and the inhibition of viral replication. The three known members of this gene family are located in a cluster on chromosome 12. Mutations in this gene have been associated with host susceptibility to viral infection. Alternatively spliced transcript variants encoding different isoforms have been described. [provided by RefSeq, Jul 2008] (NCBI Entrez Gene Database, 4938)

Genes (4):
- BUD23 (BUD23 rRNA methyltransferase and ribosome maturation factor)
- HNF4A (hepatocyte nuclear factor 4 alpha)
- PRMT6 (protein arginine methyltransferase 6)
- RPL30 (ribosomal protein L30)

Link: http://www.ncbi.nlm.nih.gov/gene/4938
